microRNA set: ITPKC
Species: Homo sapiens
Database: miEAA, miRTarBase mature

microRNAs (20):
hsa-miR-362-3p, hsa-miR-23a-3p, hsa-miR-4738-5p, hsa-miR-670-5p, hsa-miR-642b-3p, hsa-miR-500b-3p, hsa-miR-4446-5p, hsa-miR-329-3p, hsa-miR-6719-3p, hsa-miR-5006-3p, hsa-miR-642a-3p, hsa-miR-4755-5p, hsa-miR-8485, hsa-miR-301a-5p, hsa-miR-668-5p, hsa-miR-3660, hsa-miR-4526, hsa-miR-6730-3p, hsa-miR-6752-3p, hsa-miR-301b-5p
